GOBP_REGULATION_OF_BONE_REMODELING
Mus musculus, MSigDB 2026.2.Mm, GO biological process

regulation of bone remodeling

Exact source: GO:0046850

Members (67):
Adam8, Ahsg, Arap1, Calca, Car2, Cartpt, Cd38, Ceacam1, Cldn18, Csf1r, Csk, Cyp19a1, Dcstamp, Def8, Dlk1, Dusp18, Egfr, Fcgr4, Fgfr3, Fshb, Fshr, Gja1, Gm28040, Gpr137, Gpr137b,
Grem1, Hamp, Iapp, Idua, Il20ra, Il6, Inpp4b, Inpp5d, Itgav, Itgb1, Itgb3, Kiss1r, Lep, Lepr, Lrp6, Ltbp3, Mc4r, Mdk, Nf1, Oscar, P2rx7, Pdk4, Plekhm1, Prkca, Ptger4,
Rufy4, S1pr1, Sfrp1, Siglec15, Slc4a2, Spp1, Src, Suco, Syk, Syt7, Tmem119, Tmem64, Tnfrsf11a, Tnfrsf11b, Tnfsf11, Ubash3b, Vegfa
